Organism: Gallus gallus
Source: Gene Ontology annotations
Aspect: biological process
Evidence codes: IEA electronic annotation

Genes annotated directly: involved in, IEA (9):
LOC107050773 FGB FGA CHMP3 CHMP2A GPX4 ORC4 CASQ2 FGG

Further genes annotated to more specific terms (51):
AKAP9, ARPC2, ARPC4, CATIP, CCDC53, CCDC57, CCDC66, CENPJ, CEP192, CFAP100, CKAP5, COBL, CORO7, DES, DIAPH2, DIAPH3, FAM107A, FGF13, FHDC1, GSN, HAUS2, HDGFRP3, LMOD2, LOC100859468, MAPRE1,
MICALL2, MZT1, NDE1, NDEL1, NEDD1, NIN, PARK2, PCNT, SLAIN1, SLAIN2, TPPP, TPPP2, TPPP3, TPX2, TRIM32, TTC17, TUBB1, TUBG1, TUBGCP2, TUBGCP3, TUBGCP4, TUBGCP5, TUBGCP6, UBE2K, VIL1,
WASHC5

GO term: protein polymerization
The process of creating protein polymers, compounds composed of a large number of component monomers; polymeric proteins may be made up of different or identical monomers. Polymerization occurs by the addition of extra monomers to an existing poly- or oligomeric protein.
Identifier: GO:0051258
Synonyms: protein polymer biosynthesis; protein polymer biosynthetic process; protein polymer formation
Parent terms: is a protein-containing complex assembly
Child terms with annotated genes: free ubiquitin chain polymerization (3); actin filament polymerization (16); intermediate filament polymerization (1); microtubule polymerization (31)
